# cGMP catabolic process

Organism: Canis lupus familiaris
Source: Gene Ontology annotations
Aspect: biological process
Evidence codes: IBA biological aspect of ancestor; IEA electronic annotation

The chemical reactions and pathways resulting in the breakdown of cyclic GMP, guanosine 3',5'-phosphate.

Genes annotated directly (4):
- PDE5A (phosphodiesterase 5A): involved in, IEA
- A0A8I3PT58: involved in, IBA
- PDE9A (phosphodiesterase 9A): involved in, IBA
- PDE2A (phosphodiesterase 2A): involved in, IBA; IEA

Identifier: GO:0046069
Synonyms: cGMP breakdown; cGMP catabolism; cGMP degradation
Parent terms: is a purine ribonucleotide catabolic process; is a cyclic nucleotide catabolic process; is a cGMP metabolic process
